# SKMEL30

Organism: Homo sapiens
Source: Harmonizome dataset DepMap CRISPR Gene Dependency
Set type: cell line
Association: gene-cell line associations by sensitivity of cell line to gene knockdown
Measurement: relative cell proliferation

Cutaneous Melanoma cell line (Cancer Dependency Map)

Genes (883):
IFT74, ACTRT1, CAPN10, MYO3A, LXN, EPHA6, STAP2, TRAF1, ALAS2, RUNDC3B, LILRB3, ARMC1, NHLRC1, OR10R2, CSRP2, CRIM1, CACNB2, DGKG, FAM180A, NMBR, UCN3, KLK7, KCTD4, PTGER1, SLC15A1,
SYCP2L, TSPAN13, CPNE4, DDX4, ZNF560, TSPO, PFN3, SYNDIG1, CDKN1C, R3HDM4, CSNK1A1L, ABI2, OR5B12, SMIM10, TMC3, ACY1, GDPD2, TENT5D, ABHD18, CD84, RABL6, TMEM128, PPP1R3C, ZNF319, WFDC1,
PDE5A, OGDHL, CCDC171, TMEM156, PCDHA11, FRMD5, IGSF1, ACOD1, DHTKD1, GPC4, NTS, MYEF2, CLCA4, KLK12, CNTLN, CD1A, SBSPON, AKR1C4, HEPACAM, UPB1, TRPC3, RNF32, CCER2, ETNK2, MYOM2,
RNASE8, OR14I1, PPP1R16B, AFAP1, SPRR3, MGLL, CRYBB2, CYP3A4, OR2M2, S100A16, EPPIN, AADACL2, SLFN11, DYNLL2, C1QTNF7, PLEKHS1, PTGR2, TCF23, MS4A13, PLEKHG7, RHPN2, TM6SF1, EBAG9, TNIP3, IL23R,
ATF7IP2, TMX4, SP110, CTSW, AJAP1, ZC3H6, SEMA3D, DNAH9, TRPC1, KRTAP12-3, SLC4A1, PATJ, NEDD4, CDK17, NEMP1, OR8B2, OR2W1, C11orf87, KCNK10, MTMR14, ST6GALNAC5, TPD52, HLCS, ABI3, PCDHAC1,
SCARB1, SULT1C4, ZNF823, ANXA13, PLSCR1, STAC2, RIMS1, TMEM79, TRIML1, HLA-DQA1, OR51E1, STX6, SLC8A3, HS3ST4, SNAP91, EPCIP, FAM241B, OR5L2, AVEN, RAB20, HEG1, KCNK15, USP2, FRG2B, EXOC3L2,
ENTPD5, SEMA4D, RAB40A, SSX2IP, AKNA, FZD10, MMD2, ASB12, ZNF331, PALMD, ZNF600, CPT2, ASB18, GRM2, LYG2, CRTC3, ZBTB10, KRTAP13-1, GPBAR1, ABCA12, TIFA, AGO2, MMUT, FBXL2, NETO1,
COL4A1, MYO6, KCTD20, USH2A, RELL1, MS4A3, ZNF7, NME4, IL7R, LGALS2, SYCP3, TTC32, RSPO3, TMEM141, TMPRSS9, IFIT3, STXBP5, NGB, BABAM1, NYNRIN, MYL1, PCSK1N, PAX3, KISS1, ZNF582,
ZNF235, ORM2, HCAR3, LINGO3, SAMD9L, AKAP9, KCNH8, FGFBP1, CCDC125, PAIP2B, ZNF853, HESX1, GCNT4, CYB5R1, RPS6KA4, SEC31B, GZF1, FEV, CYP11A1, ADAMTS14, BICD2, CPA4, SETDB2, PLXNA3, HRG,
HECA, FOXP1, ADD3, DCLK2, ATP1B2, H1-3, ENKD1, OR13G1, NFATC4, GFY, MYOM1, ADM, ONECUT1, EOLA2, APPBP2, DNAJB4, TCTA, SHANK1, OPTC, TRABD2A, MMP13, FAM186B, ADGRG3, C19orf44, EIF1B,
TNFSF15, SFRP4, BAG2, OR51S1, CLK4, OR2S2, KCNJ4, ZNF517, H3C10, MIMS2, ROPN1B, CMBL, ASTN1, SPHK1, PRSS22, SORBS1, NXPH4, ZNF415, ANO5, ZNF354B, DGCR6, UNC13D, TRIM39, DUSP28, LY6G5C,
TOMM5, CAMK2A, ARL14, CORT, SAMTOR, SPRYD7, EYA2, RTL1, LRRC36, RFTN2, ZSWIM5, SLC24A5, ZNF428, PPEF2, SEZ6L, ARRDC5, ZNF799, NIPA1, RETSAT, TAS2R46, TJP2, DCHS1, SLC2A12, ZNF581, DAZL,
POPDC2, SLC25A30, HLA-E, OR10G9, MSR1, FREM3, NLRP7, ERLIN1, ASB15, BRME1, CD6, SFTPD, GJC2, FER, PXK, SAGE1, SLC47A1, KLF14, LY6G5B, CEP70, HEPH, PF4V1, ACE2, ZNF587B, FXR2,
XKRX, TMC2, GRIN2B, ALDH2, PTPRT, NLRP4, VIM, BTRC, NRAS, H3C3, GHRL, PXT1, GATM, LAMB4, KLHL27, MINDY4, KRTAP1-4, CKB, SHISA4, NAXD, CAV2, FN1, BRAF, GDAP2, NECAB2,
SNTG2, TENT5B, MGMT, OR2L13, LAMC1, DMXL2, AOC2, HPSE2, DDO, GLTPD2, OCEL1, DENND1B, OSTM1, OSM, LRRFIP1, FOXJ3, ADAP1, CCDC74B, SMAP2, SMIM29, PLCB1, PRCD, CLDN14, SCN2B, VIPR2,
ERICH1, SERPINA1, MLH3, IRX4, FBXO16, ASB16, GIMAP8, HSD11B1, MAFF, BHLHE23, FEM1C, AVPR1A, ABCG8, SLC29A1, TTC19, STX7, ABITRAM, HMOX1, FCSK, CCL5, KRT33B, SDC2, ITIH6, ST8SIA6, IL1RN,
PURB, ZNF570, DYNLT5, NTN3, CCDC78, TCFL5, SEC14L3, EHD4, SEMG2, KRT12, ARMS2, FADS1, ADGRG4, SHH, SETD6, CCSER2, NRROS, CEP290, OR5C1, IGFL2, TERF2IP, SPATA16, MAP6, SHISA6, PKD2L2,
OR52K1, CARD8, CLN3, IFNGR2, PNMA8B, PXDC1, IRF7, ZBTB1, KRTAP5-6, SYPL1, INSYN2A, ACP2, ICOSLG, TROAP, NDST4, MAPK9, TRIM34, PRIMA1, RNF170, SOX10, ADCY2, DYTN, ACSS2, EEF1AKMT2, KBTBD12,
TMEM268, C1orf216, ITGBL1, CDR2, TMEM71, TEX36, H1-8, WHRN, ADAMTS18, TBX1, TPP2, PRTFDC1, POU3F3, PPP1R1B, SCN4B, TLX3, PTGDS, VPS37C, PMM1, C5orf46, CATSPERT, TTLL7, SPATA19, CRB2, PLOD1,
PSRC1, ACMSD, MAPK8IP3, NNAT, FHIT, TGDS, SSX3, IFNLR1, ANKS4B, FAM25A, NHERF4, PBX3, ARGFX, GNAI2, TMC7, TPH2, KLHL4, SFMBT2, UGCG, MYT1L, UGT3A1, CSRNP1, DST, CAT, SLC35A5,
SLC12A5, SLC39A8, GPR21, SCN1A, CDC42BPA, NPS, PPFIA3, CHN1, AGTPBP1, NCK1, YTHDC2, TLR3, ERI2, BIRC2, DSCAM, MSC, DNPH1, ZNF318, C12orf43, LIN7A, CDK16, NET1, METTL8, PSMA8, SPATA12,
DPF3, FPGT, PITX1, OR10AG1, H2BC1, R3HCC1L, ISG15, NME1, ABCD3, CD96, CALML6, OBSCN, MARF1, OR2V1, BCL2L13, NR6A1, C6orf163, MYOD1, BTN3A2, RBMS2, TTLL9, NAA60, GTPBP1, DCK, CCDC8,
TBC1D10B, GNAI3, PCDH10, CLTA, PLK5, LPO, KDM7A, C17orf67, CD83, OR2T8, TAS2R31, STMN3, THEM4, AGRN, SBNO2, BCL7B, TBC1D9, CRLF1, MUTYH, TTLL12, RASEF, TRIB3, MCF2L2, DMGDH, TMEM86A,
AKR1B1, HABP2, FBXO28, SHC3, PDCD4, ZNF530, CACNA2D2, ZNRF1, SYT2, ANKRD50, STK4, SLC17A9, NPY5R, LRRC71, SUN3, PTMS, MAPK8IP1, USP13, NFAM1, INO80E, PHGDH, FAM110D, CAMK1D, ARC, IL20,
PARP2, SPTBN5, WDFY2, XBP1, SLC35E1, CDH22, MCC, KDM1A, TNF, MACF1, RAB11FIP2, MYO1E, HECTD2, RPS6KA3, ALPP, PPP1R16A, AKAP6, OR2Y1, GALNT13, CARD18, BLTP3B, FBLN5, DNAJC13, FAHD2A, IRGQ,
MAPRE2, RB1CC1, ASNSD1, ZMAT3, ZNF675, DFFA, PSEN2, ARRDC2, ANKRD12, SMOC1, IL12B, TECRL, ZNF648, CLGN, C15orf62, NOX1, DDX25, TREX1, NTHL1, NDNF, RNASE11, ABTB3, PRAMEF14, FUT9, SYCE3,
ICAM5, BTBD17, LECT2, UNC5D, ZNF438, ZMAT1, TESPA1, B3GAT2, TMEM72, CASP6, OR51E2, UBAC2, GPATCH3, C1QTNF2, CETN1, ADCY9, NHERF2, USP30, USP18, CABLES1, SPINK7, H3C11, ICAM2, WFDC2, BRINP3,
GIMAP2, TMEM106A, NALCN, HAGHL, ANKRD2, STK16, RTBDN, CCDC6, SLC10A5, CCDC142, OSBP2, GMCL1, GBA2, MYBPC2, ZNF552, SKIC2, MLYCD, HSD17B4, OR4D11, DENND10, MECP2, SKAP1, GLI2, ABCA7, TAOK2,
LANCL3, KIF21A, LRRC10B, GPX5, TAS2R38, BMF, GAS2L1, HSD17B14, SEPTIN11, NPR3, AGGF1, ZMYM2, DDAH1, MYO18A, CRYBB1, NPY2R, KLRF2, HERPUD2, ANKRD34C, FAM89A, MARVELD3, SCG5, FCN1, ATRX, INPP1,
CLCN3, FOXL2NB, THY1, ASTL, FSIP2, OXGR1, ASXL3, RBM15, PMS2, LRRC63, PRELID3A, CD72, ZPLD1, GFOD2, DEFB119, ARFGEF1, HOPX, ESRRA, LZTFL1, LOXL1, TBC1D4, IQCJ, SLC35A3, PCDHB1, CHST14,
HYLS1, GCM2, KL, CHGA, PIGQ, DMD, NFASC, LPL, SMIM21, VSTM5, TMEM39A, ZDHHC24, ATAD1, TRIM41, RBP5, AFAP1L2, LIN7C, LVRN, HOXA2, SFTPA2, MARCHF8, TASP1, MAGEC2, NHSL1, GLOD4,
TMEM207, CHN2, TCL1B, SHROOM4, CFAP47, ECM2, UBAP1L, SNX14, KRTAP13-4, RPS6KL1, ACCSL, GRM6, OR2L2, SIAE, MPG, TSKU, BCAT2, GSTM1, CRELD2, ANGPT1, PNLIP, OR4N2, ZNF26, PLPP7, DNAJC2,
SLC9A9, WAPL, LMNB1, FKBP1A, RGS3, VIPR1, DMRTA1, GJD3, TRIM45, LGI3, DLEU7, NKX3-2, LENG9, CNTF, ESM1, ASB4, DOLK, SYN3, PLD3, ACSM3, PBOV1, DDX53, DRD5, LDOC1, NLRP10,
SPMIP6, ACAD11, OR2M5, JAM3, CIMIP6, NUCB1, FYTTD1, CCR9, SACK1B, MALL, LRRC8D, SLIT1, URGCP, MED12L, CD80, FSD2, CREB3L2, GLT8D2, RFX4, KATNBL1, ZNF585B, TMEM14C, PIWIL4, SGCE, GRM8,
DNAAF3, SH2D2A, ANKRD13B, CLEC5A, PPP1R21, XKR8, KRTAP17-1, ARMCX5, HTR2A, CDA, PPIC, OR8G5, PCOLCE, ERICH3, LRRIQ3, MARCHF1, SMCP, L3MBTL1, SLC15A3, SLC14A2, EFCAB6, CEP95, TMEM200A, CAPN15, NACAD,
MED13, H3C1, TTC36, MTFR1, LCNL1, MIPOL1, PCDHA6, REG3A

Link: https://depmap.org/portal/cell_line/ACH-000810
